# abdominal 3 dorsal adult muscle precursor cell

Organism: Drosophila melanogaster
Source: FlyBase phenotype annotations (phenotypic class, or the anatomical structure affected)

Any abdominal dorsal adult muscle precursor cell (FBbt:00003235) that is part of some abdominal segment 3 (FBbt:00000024).

Genes whose perturbation gives this phenotype (1):
- numb (numb): numb<1> PMID:9428422

Identifier: FBbt:00003238
Synonyms: dorsal adult muscle precursor cluster abdominal 3
Parent terms: is a abdominal dorsal adult muscle precursor cell; part of abdominal segment 3
